# PTP4A2

Organism: Homo sapiens
Source: miEAA, NPInter mature

microRNAs (114):
hsa-miR-106a-3p, hsa-miR-106b-3p, hsa-miR-1202, hsa-miR-1224-3p, hsa-miR-1227-3p, hsa-miR-1252-5p, hsa-miR-1260a, hsa-miR-1260b, hsa-miR-1271-3p, hsa-miR-1278, hsa-miR-1282, hsa-miR-129-2-3p, hsa-miR-1303, hsa-miR-1306-3p, hsa-miR-135a-3p, hsa-miR-136-3p, hsa-miR-140-3p, hsa-miR-151a-3p, hsa-miR-151b, hsa-miR-154-3p, hsa-miR-17-3p, hsa-miR-182-3p, hsa-miR-183-3p, hsa-miR-185-3p, hsa-miR-204-3p,
hsa-miR-20a-3p, hsa-miR-20b-3p, hsa-miR-211-3p, hsa-miR-2116-3p, hsa-miR-217-5p, hsa-miR-218-1-3p, hsa-miR-22-3p, hsa-miR-27a-3p, hsa-miR-299-3p, hsa-miR-301b-3p, hsa-miR-302a-3p, hsa-miR-302b-3p, hsa-miR-30a-3p, hsa-miR-30b-3p, hsa-miR-30c-1-3p, hsa-miR-30d-3p, hsa-miR-30e-3p, hsa-miR-3119, hsa-miR-3120-3p, hsa-miR-3125, hsa-miR-3140-3p, hsa-miR-3143, hsa-miR-3148, hsa-miR-3158-3p, hsa-miR-3162-5p,
hsa-miR-3167, hsa-miR-320b, hsa-miR-323a-3p, hsa-miR-324-3p, hsa-miR-331-3p, hsa-miR-340-5p, hsa-miR-342-3p, hsa-miR-346, hsa-miR-34c-3p, hsa-miR-34c-5p, hsa-miR-371a-3p, hsa-miR-375-3p, hsa-miR-376c-3p, hsa-miR-377-3p, hsa-miR-409-5p, hsa-miR-4270, hsa-miR-4306, hsa-miR-4307, hsa-miR-455-3p, hsa-miR-494-3p, hsa-miR-499a-3p, hsa-miR-518d-3p, hsa-miR-518e-3p, hsa-miR-518f-3p, hsa-miR-519a-3p,
hsa-miR-519b-3p, hsa-miR-519c-3p, hsa-miR-519d-3p, hsa-miR-520c-3p, hsa-miR-522-3p, hsa-miR-523-3p, hsa-miR-526a-5p, hsa-miR-526b-3p, hsa-miR-539-5p, hsa-miR-541-3p, hsa-miR-543, hsa-miR-548c-3p, hsa-miR-548t-5p, hsa-miR-574-3p, hsa-miR-579-3p, hsa-miR-583, hsa-miR-589-3p, hsa-miR-590-3p, hsa-miR-605-5p, hsa-miR-613, hsa-miR-615-3p, hsa-miR-625-3p, hsa-miR-632, hsa-miR-648, hsa-miR-654-3p,
hsa-miR-664a-3p, hsa-miR-665, hsa-miR-6884-5p, hsa-miR-7-2-3p, hsa-miR-7153-5p, hsa-miR-744-3p, hsa-miR-874-3p, hsa-miR-876-3p, hsa-miR-877-3p, hsa-miR-890, hsa-miR-93-3p, hsa-miR-942-5p, hsa-miR-96-3p, hsa-miR-96-5p
